Organism: Homo sapiens
Source: Probes & Drugs

Targets (16):
- GABRA1 (gamma-aminobutyric acid type A receptor subunit alpha1): biochemical pActivity 7.15
- GABRA2 (gamma-aminobutyric acid type A receptor subunit alpha2): biochemical pActivity 7.15
- GABRA3 (gamma-aminobutyric acid type A receptor subunit alpha3): biochemical pActivity 7.15
- GABRA4 (gamma-aminobutyric acid type A receptor subunit alpha4): biochemical pActivity 7.15
- GABRA5 (gamma-aminobutyric acid type A receptor subunit alpha5): biochemical pActivity 7.15
- GABRA6 (gamma-aminobutyric acid type A receptor subunit alpha6): biochemical pActivity 7.15
- GABRB1 (gamma-aminobutyric acid type A receptor subunit beta1): biochemical pActivity 7.15
- GABRB2 (gamma-aminobutyric acid type A receptor subunit beta2): biochemical pActivity 7.15
- GABRB3 (gamma-aminobutyric acid type A receptor subunit beta3): biochemical pActivity 7.15
- GABRD (gamma-aminobutyric acid type A receptor subunit delta): biochemical pActivity 7.15
- GABRE (gamma-aminobutyric acid type A receptor subunit epsilon): biochemical pActivity 7.15
- GABRG1 (gamma-aminobutyric acid type A receptor subunit gamma1): biochemical pActivity 7.15
- GABRG2 (gamma-aminobutyric acid type A receptor subunit gamma2): biochemical pActivity 7.15
- GABRG3 (gamma-aminobutyric acid type A receptor subunit gamma3): biochemical pActivity 7.15
- GABRP (gamma-aminobutyric acid type A receptor subunit pi): biochemical pActivity 7.15
- GABRQ (gamma-aminobutyric acid type A receptor subunit theta): biochemical pActivity 7.15

Compound: MINAXOLONE
